# oxaloacetate metabolic process

Organism: Homo sapiens
Source: Harmonizome dataset GO Biological Process Annotations 2015
Set type: biological process

The chemical reactions and pathways involving oxaloacetate, the anion of oxobutanedioic acid, an important intermediate in metabolism, especially as a component of the TCA cycle. (Gene Ontology, GO_0006107)

Genes (11):
- GHR (growth hormone receptor)
- STAT5B (signal transducer and activator of transcription 5B)
- GOT2 (glutamic-oxaloacetic transaminase 2)
- PCK1 (phosphoenolpyruvate carboxykinase 1)
- MDH1 (malate dehydrogenase 1)
- GOT1 (glutamic-oxaloacetic transaminase 1)
- MDH2 (malate dehydrogenase 2)
- PC (pyruvate carboxylase)
- STAT5A (signal transducer and activator of transcription 5A)
- NIT2 (nitrilase family member 2)
- PCK2 (phosphoenolpyruvate carboxykinase 2, mitochondrial)

Link: http://amigo.geneontology.org/amigo/term/GO:0006107
